Gene list: NCAM1
Species: Homo sapiens
Database: Harmonizome dataset Pathway Commons Protein-Protein Interactions
Description: neural cell adhesion molecule 1. This gene encodes a cell adhesion protein which is a member of the immunoglobulin superfamily. The encoded protein is involved in cell-to-cell interactions as well as cell-matrix interactions during development and differentiation. The encoded protein has been shown to be involved in development of the nervous system, and for cells involved in the expansion of T cells and dendritic cells which play an important role in immune surveillance. Alternative splicing results in multiple transcript variants. [provided by RefSeq, Jun 2011] (NCBI Entrez Gene Database, 4684)
Link: http://www.ncbi.nlm.nih.gov/gene/4684
Set type: interacting protein
Association: protein-protein associations from low-throughput or high-throughput protein-protein interaction data
Measurement: association by data aggregation

Genes (26):
- ATXN1 (ataxin 1)
- BDNF (brain derived neurotrophic factor)
- EGFR (epidermal growth factor receptor)
- FGFR1 (fibroblast growth factor receptor 1)
- FYN (FYN proto-oncogene, Src family tyrosine kinase)
- GDNF (glial cell derived neurotrophic factor)
- GFRA1 (GDNF family receptor alpha 1)
- HRAS (HRas proto-oncogene, GTPase)
- KRAS (KRas proto-oncogene, GTPase)
- L1CAM (L1 cell adhesion molecule)
- MDK (midkine)
- NCAN (neurocan)
- NRAS (NRAS proto-oncogene, GTPase)
- PLCG1 (phospholipase C gamma 1)
- PPP1CA (protein phosphatase 1 catalytic subunit alpha)
- PRKCB (protein kinase C beta)
- PTK2 (protein tyrosine kinase 2)
- RHEB (Ras homolog, mTORC1 binding)
- SPTB (spectrin beta, erythrocytic)
- SRC (SRC proto-oncogene, non-receptor tyrosine kinase)
- ST8SIA2 (ST8 alpha-N-acetyl-neuraminide alpha-2,8-sialyltransferase 2)
- ST8SIA3 (ST8 alpha-N-acetyl-neuraminide alpha-2,8-sialyltransferase 3)
- ST8SIA4 (ST8 alpha-N-acetyl-neuraminide alpha-2,8-sialyltransferase 4)
- TUBB (tubulin beta class I)
- UBC (ubiquitin C)
- UCHL1 (ubiquitin C-terminal hydrolase L1)
